GO term: regulation of synaptic transmission, glutamatergic
Species: Danio rerio
Database: Gene Ontology annotations
Description: Any process that modulates the frequency, rate or extent of glutamatergic synaptic transmission, the process of communication from a neuron to another neuron across a synapse using the neurotransmitter glutamate.
Identifier: GO:0051966
Parent terms: is a modulation of chemical synaptic transmission
Regulates: regulates synaptic transmission, glutamatergic
Child terms with annotated genes: negative regulation of synaptic transmission, glutamatergic (2); positive regulation of synaptic transmission, glutamatergic (7); regulation of glutamate secretion, neurotransmission (1)
Aspect: biological process
Evidence codes: IBA biological aspect of ancestor; IMP mutant phenotype; ISS sequence or structural similarity

Genes annotated directly (5):
- fxr1 (FMR1 autosomal homolog 1): involved in, ISS
- grm1a (glutamate metabotropic receptor 1a): involved in, IBA
- grm1b (glutamate metabotropic receptor 1b): involved in, IBA
- grm2a (glutamate metabotropic receptor 2a): involved in, IBA
- nptx2a (neuronal pentraxin 2a): acts upstream of or within, IMP PMID:25466900

Further genes annotated to more specific terms (10):
cacng2b, cacng3b, cacng4b, cacng5a, cacng7a, cacng8a, cacng8b, drd3, drd4a, slc38a2
